Organism: Rattus norvegicus
Source: Gene Ontology annotations
Aspect: molecular function
Evidence codes: IBA biological aspect of ancestor; IEA electronic annotation; ISO sequence orthology

Genes annotated directly (5):
- Pitpnc1 (phosphatidylinositol transfer protein, cytoplasmic 1): enables, IEA; ISO
- Pltp (phospholipid transfer protein): enables, IBA; IEA; ISO
- Prelid3a (PRELI domain containing 3A): enables, IBA; IEA; ISO
- Prelid3b (PRELI domain containing 3B): enables, IBA
- Triap1 (TP53 regulated inhibitor of apoptosis 1): contributes to, IBA; IEA; ISO

GO term: phosphatidic acid transfer activity
Removes a phosphatidic acid from a membrane or a monolayer lipid particle, transports it through the aqueous phase while protected in a hydrophobic pocket, and brings it to an acceptor membrane or lipid particle. Phosphatidic acid refers to a glycophospholipids with, in general, a saturated fatty acid bonded to carbon-1, an unsaturated fatty acid bonded to carbon-2, and a phosphate group bonded to carbon-3.
Identifier: GO:1990050
Synonyms: intermembrane PA transfer activity; phosphatidic acid carrier activity
Parent terms: is a phospholipid transfer activity
